Miyoshi muscular dystrophy 1
Rattus norvegicus, Alliance of Genome Resources disease annotations

A Miyoshi muscular dystrophy that has material basis in mutation in the DYSF gene on chromosome 2p13.

Identifier: DOID:0070199
Synonyms: Miyoshi myopathy 1; MMD1
Parent terms: is a autosomal recessive disease; is a Miyoshi muscular dystrophy
Evidence codes: IEA electronic annotation

Associated genes (1):
- Dysf (dysferlin): implicated via orthology, IEA based on DYSF (Hsa)
